Organism: Schizosaccharomyces pombe
Source: PomBase single-locus phenotype annotations

Genes whose perturbation gives this phenotype (1):
- lcf1 (long-chain-fatty-acid-CoA ligase Lcf1): lcf1+ (wild_type, Overexpression, Enzyme assay data) PMID:12684881

Phenotype: increased long-chain fatty acid-CoA ligase activity
A molecular function phenotype in which the observed rate of long-chain fatty acid-CoA ligase activity is increased.
Identifier: FYPO:0001308
Synonyms: increased lcfa-ligase activity
Parent terms: is a increased catalytic activity; is a abnormal long-chain fatty acid-CoA ligase activity
